# intralumenal vesicle formation

Organism: Sus scrofa
Source: Gene Ontology annotations
Aspect: biological process
Evidence codes: IEA electronic annotation

The invagination of the endosome membrane and resulting formation of a vesicle within the lumen of the endosome.

Genes annotated directly (1):
- RILP (Rab interacting lysosomal protein): involved in, IEA

Identifier: GO:0070676
Synonyms: endosome membrane budding
Parent terms: is a vesicle budding from membrane; is a endosome organization
